ZNF703 (Homo sapiens): relations recorded in curated interaction databases

ZNF703 interacts with AHCY (IntAct) [PMID 28877994]; ALG13 (BioGRID) [PMID 29395067]; AMMECR1 (BioGRID) [PMID 26186194]; ANKRD39 (BioGRID) [PMID 33961781]; ARHGEF39 (BioGRID) [PMID 33961781]; ATG7 (BioGRID) [PMID 33961781]; BAG1 (BioGRID) [PMID 33961781]; BAG2 (BioGRID) [PMID 33961781]; BAG4 (IntAct/BioGRID) [PMID 28514442, 33961781]; BRD4 (BioGRID) [PMID 35987950]; C6orf141 (IntAct/BioGRID) [PMID 28514442, 33961781]; CCDC85A (BioGRID) [PMID 33961781]; CD209 (IntAct/BioGRID) [PMID 26186194, 28514442, 33961781]; CDIN1 (BioGRID) [PMID 33961781]; CDKL4 (BioGRID) [PMID 26186194]; CELF1 (BioGRID) [PMID 29395067]; CLASRP (IntAct/BioGRID) [PMID 28514442, 33961781]; CTTN (IntAct) [PMID 28877994]; DCAF7 (IntAct/BioGRID) [PMID 21328542, 27705803, 28514442, 33961781, 35016035, 37689310]; DTX2 (BioGRID) [PMID 35198878]; EGLN3 (BioGRID) [PMID 26972000]; ELAVL1 (BioGRID) [PMID 29395067]; ELSPBP1 (BioGRID) [PMID 33961781]; ERG (IntAct/BioGRID) [PMID 35140242]; ESRP1 (IntAct/BioGRID) [PMID 28514442, 33961781].
ZNF703 interacts with FAM110D (BioGRID) [PMID 33961781]; FAM136A (IntAct/BioGRID) [PMID 28514442, 33961781]; FAM170A (BioGRID) [PMID 26186194]; FAN1 (IntAct/BioGRID) [PMID 25659891, 27880917]; FAXC (BioGRID) [PMID 33961781]; FEV (IntAct/BioGRID) [PMID 35140242]; FGF12 (BioGRID) [PMID 33961781]; FHIP1B (IntAct) [PMID 34882091]; FOXI1 (IntAct/BioGRID) [PMID 35140242]; FOXL1 (IntAct/BioGRID) [PMID 35140242]; FOXQ1 (IntAct/BioGRID) [PMID 35140242]; GANAB (IntAct/BioGRID) [PMID 28514442, 33961781]; GATA2 (IntAct/BioGRID) [PMID 35140242]; GATA3 (IntAct/BioGRID) [PMID 35140242]; HAO2 (IntAct/BioGRID) [PMID 28514442, 33961781]; HOXA1 (IntAct/BioGRID) [PMID 26186194, 28514442, 33961781]; HSPA1A (BioGRID) [PMID 33961781]; HSPA1B (BioGRID) [PMID 33961781]; HSPA2 (BioGRID) [PMID 33961781]; HSPA7 (BioGRID) [PMID 33961781]; HSPA8 (IntAct/BioGRID) [PMID 28514442, 33961781]; HSPBP1 (IntAct/BioGRID) [PMID 28514442]; HSPD1 (IntAct) [PMID 21328542]; KRTAP13-3 (BioGRID) [PMID 33961781]; MED23 (IntAct/BioGRID) [PMID 25281560].
ZNF703 interacts with MFHAS1 (BioGRID) [PMID 33961781]; MSX2 (IntAct/BioGRID) [PMID 26186194, 28514442, 33961781]; MYC (IntAct/BioGRID) [PMID 21150319, 30415952]; NAPA (IntAct) [PMID 28877994]; NAPG (IntAct) [PMID 28877994]; NR1D2 (IntAct/BioGRID) [PMID 28514442, 33961781]; NUP43 (BioGRID) [PMID 26912792]; OGT (BioGRID) [PMID 32994395]; PAX2 (IntAct/BioGRID) [PMID 35140242]; PAX7 (IntAct/BioGRID) [PMID 35140242]; PAX8 (IntAct/BioGRID) [PMID 35140242]; PAX9 (IntAct/BioGRID) [PMID 35140242]; PHAX (BioGRID) [PMID 35271311]; PHB2 (IntAct) [PMID 21328542]; PHGDH (IntAct) [PMID 28877994]; PLEKHA4 (BioGRID) [PMID 31091453]; PLEKHA7 (IntAct) [PMID 28877994]; PLPPR2 (IntAct/BioGRID) [PMID 26186194, 28514442, 33961781]; PRDM1 (IntAct/BioGRID) [PMID 35140242]; PRKN (BioGRID) [PMID 35987950]; RNF113A (BioGRID) [PMID 35819319]; RNF123 (BioGRID) [PMID 29676528]; RPN1 (IntAct) [PMID 28877994]; RPRD1B (IntAct) [PMID 28877994]; RPSA (IntAct) [PMID 28877994].
ZNF703 interacts with RRBP1 (IntAct) [PMID 28877994]; RSPRY1 (IntAct) [PMID 28877994]; SAFB (IntAct) [PMID 28877994]; SBSPON (IntAct/BioGRID) [PMID 28514442, 33961781]; SDC4 (IntAct) [PMID 28877994]; SEC13 (IntAct) [PMID 28877994]; SEC23A (IntAct) [PMID 28877994]; SEC23B (IntAct) [PMID 28877994]; SEC24C (IntAct) [PMID 28877994]; SEH1L (IntAct) [PMID 28877994]; SEMA7A (IntAct) [PMID 28877994]; SEPHS1 (IntAct) [PMID 28877994]; SEPTIN2 (IntAct) [PMID 28877994]; SEPTIN7 (IntAct) [PMID 28877994]; SERPINH1 (IntAct) [PMID 28877994]; SET (IntAct) [PMID 28877994]; SETD1A (IntAct) [PMID 28877994]; SF1 (IntAct) [PMID 28877994]; SFPQ (IntAct) [PMID 28877994]; SGF29 (IntAct) [PMID 28877994]; SGTA (IntAct) [PMID 28877994]; SH3GL1 (IntAct) [PMID 28877994]; SH3KBP1 (IntAct) [PMID 28877994]; SHARPIN (BioGRID) [PMID 33961781]; SHKBP1 (IntAct) [PMID 28877994].
ZNF703 interacts with SIPA1L3 (IntAct) [PMID 28877994]; SLBP (IntAct) [PMID 28877994]; SLC25A11 (IntAct/BioGRID) [PMID 26186194, 28514442, 33961781]; SLC39A7 (BioGRID) [PMID 33961781]; SLC5A8 (IntAct/BioGRID) [PMID 28514442, 33961781]; SMG7 (BioGRID) [PMID 29395067]; SMN1 (IntAct) [PMID 28877994]; SMN2 (IntAct) [PMID 28877994]; SMTN (IntAct) [PMID 28877994]; SNRNP70 (IntAct) [PMID 28877994]; SNW1 (IntAct) [PMID 28877994]; SNX9 (IntAct) [PMID 28877994]; SORBS1 (IntAct) [PMID 28877994]; SORBS2 (IntAct) [PMID 28877994]; SOX15 (IntAct/BioGRID) [PMID 35140242]; SOX6 (IntAct/BioGRID) [PMID 35140242]; SP7 (IntAct/BioGRID) [PMID 35140242]; SPINT1 (IntAct) [PMID 28877994]; SPTAN1 (IntAct) [PMID 28877994]; SPTBN1 (IntAct) [PMID 28877994]; SQSTM1 (IntAct) [PMID 28877994]; SRC (IntAct) [PMID 28877994]; SRRM2 (IntAct) [PMID 28877994]; SRRT (IntAct) [PMID 28877994]; SSR1 (IntAct) [PMID 28877994].
ZNF703 interacts with STAU1 (BioGRID) [PMID 36232890]; STOML2 (IntAct) [PMID 28877994]; STON2 (IntAct) [PMID 28877994]; SUPV3L1 (IntAct/BioGRID) [PMID 28514442, 33961781]; TBR1 (IntAct/BioGRID) [PMID 35140242]; TBXT (IntAct/BioGRID) [PMID 35140242]; TCEAL1 (IntAct/BioGRID) [PMID 26186194, 28514442, 33961781]; TEAD1 (IntAct/BioGRID) [PMID 35140242]; TECR (BioGRID) [PMID 33961781]; TEKT3 (IntAct/BioGRID) [PMID 28514442, 33961781]; TEPSIN (BioGRID) [PMID 33961781]; TERF2 (BioGRID) [PMID 20811636]; TIGD5 (IntAct/BioGRID) [PMID 28514442, 33961781]; TLE3 (BioGRID) [PMID 37689310]; TLX1 (IntAct/BioGRID) [PMID 35140242]; TLX3 (IntAct/BioGRID) [PMID 35140242]; TXNDC11 (BioGRID) [PMID 26186194, 33961781]; UBQLN2 (BioGRID) [PMID 33277362]; VSX2 (IntAct/BioGRID) [PMID 26186194, 28514442, 33961781].